Organism: Homo sapiens
Source: Enrichr library Rummagene signatures
Set type: gene sets mined from supplementary tables of open-access papers
Resource: https://rummagene.com/

Labelled down (11):
- ASPN (asporin)
- CADM3 (cell adhesion molecule 3)
- CALCRL (calcitonin receptor like receptor)
- CSAD (cysteine sulfinic acid decarboxylase)
- FAIM (Fas apoptotic inhibitory molecule)
- ITIH1 (inter-alpha-trypsin inhibitor heavy chain 1)
- PKP2 (plakophilin 2)
- PYURF (PIGY upstream open reading frame)
- S100A11 (S100 calcium binding protein A11)
- SRCIN1 (SRC kinase signaling inhibitor 1)
- TBC1D10A (TBC1 domain family member 10A)

Gene set: PMC9538974-JCB 202111137 TableS3.xlsx-AD16 EX527 Down Genes GO BP-Unnamed 113
Study: PMC9538974
